Organism: Mus musculus
Source: MSigDB 2026.2.Mm, Mammalian Phenotype Ontology

Members (9):
- Chchd10 (coiled-coil-helix-coiled-coil-helix domain containing 10)
- Dguok (deoxyguanosine kinase)
- Mpv17 (MpV17 mitochondrial inner membrane protein)
- Mto1 (mitochondrial tRNA translation optimization 1)
- Opa1 (OPA1, mitochondrial dynamin like GTPase)
- Orai1 (ORAI calcium release-activated calcium modulator 1)
- Serac1 (serine active site containing 1)
- Sucla2 (succinate-Coenzyme A ligase, ADP-forming, beta subunit)
- Tk2 (thymidine kinase 2, mitochondrial)

Gene list: MP_DECREASED_MUSCLE_FIBER_MITOCHONDRIAL_DNA_CONTENT
less than expected amount of DNA contained within the mitochondria of a muscle fiber
Exact source: MP:0014386
